Relations of Homo sapiens GFOD2 in MSigDB transcription factor motif sets, through Pathway Commons

GFOD2 has its expression controlled by LEF1; MIF; SP1; TFCP2.